Organism: Mus musculus
Source: CellMarker 2.0
Tissue: Eye
Condition: normal

Marker genes (2):
- Dynlt4 (dynein light chain Tctex-type 4): reported as Tctex1d4; review (PMID 34487375)
- Tmem212 (transmembrane protein 212): review (PMID 34487375)

Cell type: Ependymocyte, Eye
Cell Ontology: CL:0000065
Papers: Single-cell transcriptomics of suprachiasmatic nuclei reveal a Prokineticin-driven circadian network. The EMBO journal 2021 (PMID 34487375)
